# glycosaminoglycan biosynthetic process

Organism: Homo sapiens
Source: Harmonizome dataset GO Biological Process Annotations 2023
Set type: biological process
Association: gene-biological process associations from curated gene annotations
Measurement: association by literature curation

The chemical reactions and pathways resulting in the formation of glycosaminoglycans, any of a group of polysaccharides that contain amino sugars. (Gene Ontology, GO_0006024)

Genes (59):
CHST13 SLC35D2 HS3ST3B1 CHST7 B3GNT3 HS3ST2 GCNT2 B3GNT2 CHST14 CSGALNACT2 CHST6 CHPF2 ST3GAL4 ANGPT1 B4GALT7 CHST15 ST3GAL6 CHST1 UST CHPF CEMIP GLCE CHST5 B3GNT1 CHST11
EXT1 B3GNT7 CHST12 HAS3 CHST2 HEXA ABCC5 ST3GAL3 EXT2 CHSY1 HYAL1 HAS1 HAS2 UGDH B3GNT4 DSEL ST3GAL2 B4GALT4 CHSY3 PXYLP1 XYLT2 IL1B HS3ST3A1 B3GALT6 SLC10A7
XYLT1 HS3ST1 ST3GAL1 CHST9 B3GAT3 CSGALNACT1 DSE GALNT5 CHST3

Link: http://amigo.geneontology.org/amigo/term/GO_0006024
